Organism: Mus musculus
Source: miEAA, miRTarBase mature

microRNAs (9):
- mmu-miR-185-5p
- mmu-miR-24-3p
- mmu-miR-683
- mmu-miR-882
- mmu-miR-3113-5p
- mmu-miR-3074-5p
- mmu-miR-691
- mmu-miR-3473a
- mmu-miR-3474

microRNA set: 1700025G04Rik
